Set: abnormal auchene hair morphology
Species: Mus musculus (genes given as human orthologs)
Database: Harmonizome dataset MPO Gene-Phenotype Associations
Description: any structural anomaly of truncal hairs having a single constriction and bend about midway along the hair shaft, and contain two or more air cells in the medulla (Mammalian Phenotype Ontology, MP_0000405)
Link: http://www.informatics.jax.org/searches/Phat.cgi?id=MP:0000405
Set type: phenotype
Association: gene-phenotype associations from phenotyping studies of knockout mice
Measurement: association by various assays depending on phenotype

Genes (12):
SOX2, NSDHL, ETS2, RUNX3, OVOL1, FGF5, SOX18, EDAR, CDKN1A, AHR, CUX1, PKP3
